# rhombomere 2 floor plate

Organism: Mus musculus
Source: Alliance of Genome Resources curated wild-type expression
Aspect: anatomical structure

Genes expressed here (7):
- Celsr1 (cadherin, EGF LAG seven-pass G-type receptor 1): (TS17, RNA in situ) PMID:36325991
- Cntn2 (contactin 2): (TS15, RNA in situ) PMID:14516669
- Ebf2 (early B cell factor 2): (TS15, RNA in situ) PMID:9389446
- Lmo1 (LIM domain only 1): (TS17, RNA in situ) PMID:17676642
- Mab21l1 (mab-21-like 1): (TS17, RNA in situ) PMID:10349626
- Nkx1-2 (NK1 homeobox 2): (TS17, RNA in situ) PMID:9367425
- Wnt5a (WNT family member 5A): (TS17, RNA in situ) PMID:36325991

Identifier: EMAPA:16294
Parent terms: is a rhombomere floor plate; part of rhombomere 2
